Relations of Saccharomyces cerevisiae IBA57 in curated interaction databases, through Pathway Commons

IBA57 interacts with CCR4 (BioGRID) [PMID 29158339]; MRX6 (IntAct/BioGRID) [PMID 18467557]; NAB2 (BioGRID) [PMID 19840948]; NRD1 (BioGRID) [PMID 22028667]; TAF6 (IntAct/BioGRID) [PMID 21734642].